ALKBH4 (Homo sapiens): relations recorded in curated interaction databases

ALKBH4 interacts with ABCA7 (BioGRID) [PMID 33961781]; BPIFA1 (IntAct/BioGRID) [PMID 32296183]; CUL3 (BioGRID) [PMID 35563538]; DTX2 (IntAct/BioGRID) [PMID 21516116, 25416956, 31515488, 32296183]; EIF3C (IntAct/BioGRID) [PMID 23145062]; EP300 (IntAct/BioGRID) [PMID 23145062]; FAM168A (IntAct/BioGRID) [PMID 32296183]; GORASP2 (IntAct/BioGRID) [PMID 32296183]; HSF4 (IntAct/BioGRID) [PMID 23145062]; KLHL2 (BioGRID) [PMID 33961781]; KLHL24 (BioGRID) [PMID 33961781]; LCN2 (IntAct/BioGRID) [PMID 32296183]; LRWD1 (BioGRID) [PMID 33961781]; MLLT1 (IntAct/BioGRID) [PMID 23145062]; MLLT3 (IntAct/BioGRID) [PMID 23145062, 32296183]; MTMR6 (IntAct/BioGRID) [PMID 23145062]; NIF3L1 (IntAct/BioGRID) [PMID 32296183]; NPM1 (BioGRID) [PMID 34079125]; ORC2 (BioGRID) [PMID 33961781]; ORC3 (BioGRID) [PMID 33961781]; PCCB (BioGRID) [PMID 35831314]; PRKN (BioGRID) [PMID 35256949]; PSMA6 (IntAct/BioGRID) [PMID 23145062]; RARA (BioGRID) [PMID 34079125]; SNX33 (BioGRID) [PMID 33961781].
ALKBH4 interacts with TCF4 (IntAct/BioGRID) [PMID 32296183]; TES (IntAct/BioGRID) [PMID 23145062]; TOP3B (BioGRID) [PMID 35748872]; TRAF4 (IntAct/BioGRID) [PMID 25416956, 31515488]; TRIM67 (BioGRID) [PMID 36215168]; TXNL4B (IntAct/BioGRID) [PMID 32296183]; WEE2-AS1 (BioGRID) [PMID 36168628]; ZFHX3 (IntAct/BioGRID) [PMID 23145062].